# Doc1 (Dorsocross1)

Organism: Drosophila melanogaster
Source: TFLink, small- and large-scale evidence

Targets (2):
rpr Tl
